Organism: Homo sapiens
Source: miEAA, miRPathDB Reactome mature

microRNAs (7):
hsa-miR-125a-5p hsa-miR-146a-5p hsa-miR-23b-3p hsa-miR-29b-3p hsa-miR-34a-5p hsa-miR-6716-5p hsa-miR-892b

microRNA set: NOD1/2 Signaling Pathway
